GO term: obsolete mitochondrion-endoplasmic reticulum membrane tethering
Species: Xenopus laevis
Database: Gene Ontology annotations
Description: OBSOLETE. The attachment of a mitochondrion and an endoplasmic reticulum via molecular tethers that physically bridge their respective membranes and attach them to each other. The tethering may facilitate exchange of metabolites between the organelles.
Identifier: GO:1990456
Aspect: biological process
Evidence codes: IEA electronic annotation

Genes annotated directly (1):
- pdzd8.S (PDZ domain containing 8 S homeolog): acts upstream of or within, IEA
